B Cell Receptor Signaling Pathway (GO:0050853)
Homo sapiens, Enrichr library GO Biological Process 2026

Set type: genes annotated to a Gene Ontology biological process
Resource: http://www.geneontology.org/

Genes (33):
BANK1 BAX BCAR1 BCL2 BLK BLNK BMX BTK CD19 CD38 CD79A CD79B CTLA4 ITK LAT2 LCK LIME1 MEF2C MNDA MS4A1 NCKAP1L NFAM1 NFATC2 PIK3CD PLCG2
PLEKHA1 PRKCB PTPRC RFTN1 SH2B2 SYK TEC VAV3
